Organism: Candidozyma auris
Source: Gene Ontology annotations
Aspect: cellular component
Evidence codes: IEA electronic annotation

Genes annotated directly (2):
- B9J08_004306: part of, IEA
- B9J08_004875: part of, IEA

GO term: Lid2 complex
A protein complex involved in regulation of chromatin remodeling. In Schizosaccharomyces the complex contains Lid2, Ash2, Jmj3, Snt2, and Sdc1.
Identifier: GO:0048189
Parent terms: is a nuclear protein-containing complex
